Structure: trachea vascular element
Species: Mus musculus
Database: Alliance of Genome Resources curated wild-type expression
Identifier: EMAPA:16856
Parent terms: is a respiratory system vascular element; part of trachea
Aspect: anatomical structure

Genes expressed here (3):
- Boc (BOC cell adhesion associated, oncogene regulated): (TS23, RNA in situ) PMID:11891987
- Fn1 (fibronectin 1): (TS17, immunohistochemistry) PMID:8937746
- Itga4 (integrin alpha 4): (TS21, immunohistochemistry) PMID:7526952
